Organism: Bos taurus
Source: Gene Ontology annotations
Aspect: biological process
Evidence codes: IBA biological aspect of ancestor; IEA electronic annotation; ISS sequence or structural similarity

Genes annotated directly (5):
- SLC19A2 (solute carrier family 19 member 2): involved in, IBA; IEA
- SLC19A3 (solute carrier family 19 member 3): involved in, IEA
- SLC22A1 (solute carrier family 22 member 1): involved in, ISS; IEA
- SLC35F3 (solute carrier family 35 member F3): involved in, IBA
- SLCO5A1 (solute carrier organic anion transporter family member 5A1): involved in, IEA

Further genes annotated to more specific terms (4):
- SLC25A19 (solute carrier family 25 member 19)
- SLC22A2 (solute carrier family 22 member 2)
- SLC47A1 (solute carrier family 47 member 1)
- SLC44A4 (solute carrier family 44 member 4)

GO term: thiamine transport
The directed movement of thiamine into, out of or within a cell, or between cells, by means of some agent such as a transporter or pore. Thiamine is vitamin B1, a water soluble vitamin present in fresh vegetables and meats, especially liver.
Identifier: GO:0015888
Synonyms: thiamin transport; vitamin B1 transport
Parent terms: is a vitamin transport; is a nitrogen compound transport; is a sulfur compound transport
Child terms with annotated genes: thiamine transmembrane transport (7)
